# RING1 (ring finger protein 1) (part 2 of 9)

Organism: Homo sapiens
Source: GTRD 20.06
Method: at least one ChIP-seq meta-cluster of the factor in the promoter, -1000 to +100 bp from the transcription start site

Bound genes, continued:
APBA3, APBB1, APBB1IP, APBB2, APBB3, APC, APC2, APCDD1, APCDD1L, APCDD1L-DT, APEH, APEX1, APH1A, APH1B, API5, APIP, APLP1, APLP2, APMAP, APOA4, APOBEC2, APOBEC3B, APOBEC3D, APOBEC3F, APOBEC3G,
APOBEC3H, APOBEC4, APOC1, APOC2, APOC3, APOH, APOL1, APOL4, APOLD1, APOLTP, APOM, APP, APPBP2, APPL1, APPL2, APRT, APTR, APTX, AQP10, AQP11, AQP3, AQP4, AQP4-AS1, AQP5, AQP6,
AQP7, AQP8, AQR, ARAP1, ARAP2, ARAP2-AS1, ARAP3, ARB2A, ARCN1, AREG, AREL1, ARF1, ARF3, ARF4, ARF5, ARF6, ARFGAP2, ARFGAP3, ARFGEF1, ARFGEF1-DT, ARFGEF2, ARFGEF3, ARFIP1, ARFIP2, ARFRP1,
ARG2, ARGLU1, ARHGAP1, ARHGAP11A, ARHGAP12, ARHGAP17, ARHGAP18, ARHGAP20, ARHGAP21, ARHGAP22, ARHGAP23, ARHGAP24, ARHGAP25, ARHGAP26, ARHGAP27P1-BPTFP1-KPNA2P3, ARHGAP28, ARHGAP29, ARHGAP29-AS1, ARHGAP32, ARHGAP33, ARHGAP4, ARHGAP40, ARHGAP42, ARHGAP42P3, ARHGAP44,
ARHGAP45, ARHGAP5, ARHGAP9, ARHGDIA, ARHGDIG, ARHGEF1, ARHGEF10, ARHGEF10L, ARHGEF11, ARHGEF12, ARHGEF15, ARHGEF16, ARHGEF17, ARHGEF18, ARHGEF19, ARHGEF2, ARHGEF2-AS1, ARHGEF2-AS2, ARHGEF25, ARHGEF26, ARHGEF26-AS1, ARHGEF28, ARHGEF3, ARHGEF33, ARHGEF37,
ARHGEF38, ARHGEF39, ARHGEF4, ARHGEF4-AS1, ARHGEF40, ARHGEF7, ARHGEF7-AS2, ARHGEF9, ARID1A, ARID1B, ARID2, ARID3A, ARID3B, ARID3C, ARID4A, ARID4B, ARID5A, ARID5B, ARIH1, ARIH2, ARIH2OS, ARK2C, ARK2N, ARL1, ARL10,
ARL13B, ARL14EP, ARL15, ARL16, ARL2, ARL2-SNX15, ARL2BP, ARL2BPP10, ARL3, ARL4A, ARL4C, ARL5AP3, ARL5B, ARL6, ARL6IP1, ARL6IP4, ARL6IP5, ARL6IP6, ARL8A, ARL8B, ARL8BP1, ARLN, ARMC10, ARMC2, ARMC3,
ARMC5, ARMC6, ARMC7, ARMC8, ARMC9, ARMCX2, ARMCX3, ARMCX4, ARMCX6, ARMH1, ARMH3, ARMH4, ARMS2, ARNT, ARNT2, ARNT2-AS3, ARNT2-DT, ARPC1A, ARPC1B, ARPC2, ARPC5, ARPC5L, ARPIN, ARPIN-AP3S2, ARPP19,
ARPP21, ARRB1, ARRB2, ARRDC1, ARRDC1-AS1, ARRDC2, ARRDC3, ARRDC3-AS1, ARRDC4, ARSA, ARSD, ARSG, ARSI, ARSK, ART5, ARV1, ARVCF, ASAH1, ASAH2B, ASAP1, ASAP2, ASAP3, ASB1, ASB13, ASB16,
ASB16-AS1, ASB18, ASB2, ASB6, ASB7, ASB8, ASCC1, ASCC2, ASCL3, ASCL5, ASF1B, ASGR2, ASH1L, ASH2L, ASIC1, ASIC2, ASL, ASNS, ASNSD1, ASPA, ASPG, ASPH, ASPHD1, ASPHD2, ASPM,
ASPN, ASPRV1, ASPSCR1, ASRGL1, ASS1, ASS1P1, ASS1P11, ASS1P9, ASTE1, ASTL, ASTN1, ASTN2, ASXL1, ASXL2, ASXL3, ASZ1, ATAD1, ATAD2, ATAD2B, ATAD3A, ATAD3B, ATAD5, ATAT1, ATCAY, ATE1,
ATF1, ATF2, ATF3, ATF4, ATF5, ATF6-DT, ATF6B, ATF7, ATF7-NPFF, ATF7IP, ATF7IP2, ATG10, ATG101, ATG12, ATG13, ATG14, ATG16L1, ATG16L2, ATG2B, ATG3, ATG4A, ATG4B, ATG4C, ATG4D, ATG5,
ATG7, ATIC, ATL1, ATL2, ATL3, ATM, ATMIN, ATMINP1, ATN1, ATOH7, ATOH8, ATOSA, ATOSB, ATOX1, ATP10A, ATP10D, ATP11A, ATP11B, ATP13A1, ATP13A2, ATP13A3, ATP13A4, ATP13A5, ATP1A1, ATP1A1-AS1,
ATP1A2, ATP1A3, ATP1A4, ATP1B1, ATP1B2, ATP1B3, ATP23, ATP2A1, ATP2A1-AS1, ATP2A2, ATP2A3, ATP2B1, ATP2B1-AS1, ATP2B2, ATP2B4, ATP2C1, ATP2C2, ATP5F1A, ATP5F1B, ATP5F1C, ATP5F1D, ATP5F1E, ATP5MC1, ATP5MC2, ATP5MC3,
ATP5ME, ATP5MF, ATP5MF-PTCD1, ATP5MG, ATP5MK, ATP5PB, ATP5PBP1, ATP5PD, ATP5PF, ATP5PO, ATP6AP2, ATP6V0A1, ATP6V0A2, ATP6V0A4, ATP6V0B, ATP6V0D2, ATP6V0E1, ATP6V0E2, ATP6V0E2-AS1, ATP6V1A, ATP6V1B1, ATP6V1B1-AS1, ATP6V1B2, ATP6V1C1, ATP6V1C2,
ATP6V1D, ATP6V1E1, ATP6V1E2, ATP6V1G1, ATP6V1G1P2, ATP6V1G1P4, ATP6V1G2, ATP6V1G2-DDX39B, ATP6V1H, ATP7B, ATP8A1, ATP8A2, ATP8B1-AS1, ATP8B2, ATP8B3, ATP8B4, ATP8B5P, ATP9A, ATP9B, ATPAF1, ATPSCKMT, ATR, ATRAID, ATRNL1, ATXN1,
ATXN10, ATXN1L, ATXN2, ATXN2L, ATXN3, ATXN7, ATXN7L1, ATXN7L2, ATXN7L3, ATXN7L3-AS1, AUH, AUNIP, AUP1, AURKA, AURKB, AURKBP1, AUTS2, AVIL, AVPI1, AVPR1B, AVPR1B-DT, AXDND1, AXIN1, AXIN2, AXL,
AZGP1P1, AZGP1P2, AZI2, AZIN1, AZIN2, AZU1, AZU1P1, B2M, B3GALNT1, B3GALNT2, B3GALT1-AS1, B3GALT4, B3GALT5, B3GALT5-AS1, B3GALT6, B3GALT9, B3GAT1, B3GAT1-DT, B3GLCT, B3GNT2, B3GNT3, B3GNT4, B3GNT5, B3GNT7, B3GNT8,
B3GNTL1P1, B3GNTL1P2, B4GALNT1, B4GALNT2, B4GALNT2P1, B4GALNT3, B4GALNT4, B4GALT1, B4GALT1-AS1, B4GALT2, B4GALT3, B4GALT4, B4GALT5, B4GALT6, B4GALT7, B4GAT1-DT, B9D1, B9D2, BAALC, BABAM1, BABAM2, BABAM2-AS2, BACC1, BACE2, BACH2,
BAD, BAG1, BAG2, BAG3, BAG5, BAG6, BAHCC1, BAHD1, BAIAP2, BAIAP2-DT, BAIAP2L1, BAIAP2L2, BAIAP3, BAMBI, BANCR, BANF1, BANF2, BANK1, BANP, BAP1, BARHL2, BARX1, BARX1-DT, BASP1, BATF,
BATF2, BATF3, BAX, BAZ1A, BAZ1A-AS1, BAZ1B, BAZ2A, BAZ2B, BBC3, BBIP1, BBLN, BBOF1, BBS1, BBS10, BBS12, BBS2, BBS4, BBS5, BBS9, BBX, BCAM, BCAN, BCAN-AS2, BCAP29, BCAR1,
BCAR3, BCAS1, BCAS2, BCAS3, BCAS4, BCAT1, BCAT2, BCDIN3D, BCDIN3D-AS1, BCKDHA, BCKDK, BCL10, BCL11A, BCL11B, BCL2, BCL2A1, BCL2L1, BCL2L10, BCL2L11, BCL2L13, BCL2L14, BCL2L2, BCL2L2-PABPN1, BCL3, BCL6,
BCL6B, BCL7A, BCL7B, BCL7C, BCL9, BCO1, BCR, BCRP2, BCRP3, BCRP8, BCS1L, BCYRN1, BDH1, BDKRB1, BDNF, BDNF-AS, BDP1, BEAN1, BEAN1-AS1, BECN1, BEGAIN, BEND2, BEND3, BEND3P2, BEND4,
BEND5, BEND6, BEND7, BEST1, BEST3, BET1, BET1L, BEX3, BEX4, BFAR, BFSP1, BFSP2, BGLAP, BHLHA15, BHLHA9, BHLHE22-AS1, BHLHE40, BHLHE40-AS1, BHLHE41, BHMT, BICD1, BICD2, BICDL1, BICDL2, BICRAL,
BID, BIN1, BIN2, BIN3, BIRC2, BIRC3, BIRC5, BIRC6, BIRC6-AS2, BISPR, BIVM, BKGD, BLACAT1, BLCAP, BLK, BLM, BLMH, BLNK, BLOC1S1, BLOC1S2, BLOC1S3, BLOC1S4, BLOC1S5, BLOC1S5-TXNDC5, BLOC1S6,
BLTP1, BLTP2, BLTP3A, BLVRA, BLZF1, BMAL1, BMAL2, BMERB1, BMF, BMI1, BMP1, BMP2K, BMP4, BMP7, BMP8A, BMP8B, BMPER, BMPR1A, BMPR1AP1, BMPR1B, BMS1, BMS1P1, BMS1P10, BMS1P17, BMS1P4,
BMS1P4-AGAP5, BNC1, BNC2, BNC2-AS1, BNIP1, BNIP2, BNIP3, BNIP3L, BNIP3P1, BNIP3P11, BNIP3P44, BNIP3P45, BNIP3P8, BNIPL, BOC, BOD1, BOD1L1, BOLA1, BOLA2P2, BOLA2P3, BOLA3, BOLL, BORA, BORCS5, BORCS7,
BORCS8, BPGM, BPHL, BPI, BPIFA2, BPIFA4P, BPIFB1, BPIFB4, BPIFB5P, BPIFB6, BPIFB9P, BPNT1, BPNT2, BPNT2P1, BPTF, BRAF, BRAP, BRAT1, BRCA1, BRCA2, BRCC3, BRD1, BRD2, BRD3, BRD3OS,
BRD4, BRD8, BRD9, BRD9P1, BRDT, BRF1, BRF2, BRI3, BRI3BP, BRINP1, BRINP2, BRINP3, BRINP3-DT, BRIP1, BRIX1, BRK1, BRME1, BRMS1L, BROX, BRPF3, BRWD1, BRWD1P3, BSCL2, BSDC1, BSG,
BSN-DT, BSND, BSNDP4, BST1, BST2, BTAF1, BTBD10, BTBD16, BTBD17, BTBD19, BTBD2, BTBD3, BTBD7, BTBD7P2, BTBD9, BTBD9-AS1, BTD, BTF3, BTF3L4, BTF3P14, BTF3P6, BTG1, BTG3, BTG4, BTN1A1,
BTN2A1, BTN2A2, BTN2A3P, BTN3A1, BTN3A3, BTNL9, BTRC, BUB3, BUD13, BUD13-DT, BUD23, BUD31, BX119904.2, BX255925.1, BX284668.6, BX322234.2, BX539320.1, BX640514.1, BYSL, BZW1, BZW1-AS1, BZW2, C10orf105, C10orf143, C10orf53,
C10orf55, C10orf88, C10orf88B, C10orf90, C10orf95-AS1, C11orf16, C11orf40, C11orf42, C11orf58, C11orf65, C11orf68, C11orf71, C11orf91, C11orf96, C11orf97, C11orf98, C12orf42, C12orf43, C12orf56, C12orf60, C12orf74, C12orf75, C12orf76, C13orf42, C14orf119,
C14orf132, C14orf39, C14orf93, C15orf40, C15orf61, C16orf46, C16orf78, C16orf89, C16orf95, C17orf100, C17orf113, C17orf114, C17orf58, C17orf67, C17orf75, C18orf32, C18orf54, C19orf12, C19orf25, C19orf33, C19orf38, C19orf47, C19orf48P, C19orf73, C19orf81,
C1D, C1GALT1, C1GALT1C1L, C1GALT1P3, C1orf105, C1orf146, C1orf159, C1orf167-AS1, C1orf174, C1orf198, C1orf21, C1orf21-DT, C1orf216, C1orf220, C1orf35, C1orf50, C1orf53, C1orf54, C1orf56, C1orf74, C1orf87, C1orf94, C1QA, C1QB, C1QBP,
C1QL1, C1QL3, C1QL4, C1QTNF1, C1QTNF2, C1QTNF3, C1QTNF4, C1QTNF6, C1QTNF7, C1QTNF8, C1QTNF9, C1QTNF9B, C1R, C1RL, C1S, C2, C20orf144, C21orf58, C21orf91, C22orf23, C22orf31, C22orf39, C22orf42, C22orf46P, C2CD2,
C2CD2L, C2CD3, C2CD4B, C2CD5, C2orf15, C2orf42, C2orf48, C2orf69, C2orf69P4, C2orf76, C2orf78, C3, C3orf38, C3orf62, C3orf70, C3orf85, C3P1, C4A, C4orf33, C4orf36, C4orf46, C4orf50, C5, C5AR1, C5orf15,
C5orf22, C5orf24, C5orf34, C5orf47, C5orf63, C6, C6orf118, C6orf120, C6orf132, C6orf136, C6orf141, C6orf15, C6orf47, C6orf52, C6orf62, C6orf89, C7, C7orf25, C8orf17, C8orf33, C8orf34-AS1, C8orf44, C8orf48, C8orf58, C8orf74,
C8orf76, C8orf88, C9, C9orf47, C9orf57, C9orf78, C9orf85, CA10, CA12, CA13, CA14, CA15P1, CA2, CA3, CA4, CA5A, CA5B, CA9, CAAP1, CAB39, CAB39L, CAB39P1, CABCOCO1, CABIN1, CABLES1,
CABP1, CABP1-DT, CABP2, CABP7, CABYR, CACHD1, CACNA1A, CACNA1B, CACNA1B-AS2, CACNA1D, CACNA1E, CACNA1G, CACNA1G-AS1, CACNA1S, CACNA2D1, CACNA2D4, CACNB1, CACNB2, CACNB3, CACNB4, CACNG2, CACNG4, CACNG5, CACNG7, CACNG8,
CACTIN, CACTIN-AS1, CACUL1, CACYBP, CAD, CADM2, CADM3, CADM4, CADPS, CADPS2, CAGE1, CALB1, CALB2, CALCA, CALCOCO1, CALCOCO2, CALD1, CALHM2, CALHM3, CALHM6, CALM1, CALM1P1, CALM2, CALM3, CALN1,
CALR, CALR3, CALU, CALY, CAMK1D, CAMK2A, CAMK2B, CAMK2D, CAMK2G, CAMK2N1, CAMK2N2, CAMK4, CAMKMT, CAMKV, CAMLG, CAMSAP1, CAMSAP2, CAMSAP3, CAMTA1, CAMTA2, CAND1, CANT1, CANX, CAP1, CAP1P2,
CAP2, CAP2P1, CAPG, CAPN1, CAPN1-AS1, CAPN10, CAPN10-DT, CAPN12, CAPN13, CAPN15, CAPN2, CAPN3, CAPN5, CAPN7, CAPN8, CAPN9, CAPN9-AS1, CAPNS1, CAPRIN1, CAPRIN2, CAPS2, CAPZA1, CAPZA2, CAPZB, CARD10,
CARD11, CARD14, CARD19, CARD8, CARD8-AS1, CARD9, CARF, CARHSP1, CARM1, CARMIL1, CARMIL2, CARMIL2P1, CARMIL3, CARNMT1, CARS1, CARS2, CASC11, CASC18, CASC2, CASC3, CASC9, CASD1, CASK, CASKIN1, CASKIN2,
CASP2, CASP4, CASP6, CASP7, CASP8, CASP8AP2, CASP9, CASQ1, CASQ2, CAST, CASTOR1, CASTOR3P, CASZ1, CAT, CATIP, CATIP-AS1, CATSPER1, CATSPER2P1, CATSPER2P2, CATSPERB, CATSPERD, CATSPERE, CATSPERG, CATSPERH, CATSPERT,
CAV1, CAV2, CAV2-DT, CAVIN3, CBARP, CBFA2T2, CBFA2T3, CBFB, CBL, CBLB, CBLC, CBLL1, CBLL1-AS1, CBR1, CBR3-AS1, CBX1, CBX2, CBX3, CBX3P2, CBX4, CBX5, CBX6, CBX7, CBX8, CBY1,
CC2D1A, CC2D2A, CC2D2B, CCAR1, CCAR2, CCDC102A, CCDC102B, CCDC106, CCDC107, CCDC112, CCDC117, CCDC12, CCDC121, CCDC122, CCDC124, CCDC125, CCDC126, CCDC127, CCDC13-AS2, CCDC134, CCDC136, CCDC137, CCDC138, CCDC14, CCDC141,
CCDC142, CCDC144CP, CCDC144NL, CCDC146-AS1, CCDC148, CCDC15, CCDC150, CCDC150P1, CCDC152, CCDC163, CCDC167, CCDC169, CCDC169-SOHLH2, CCDC17, CCDC170, CCDC171, CCDC172, CCDC174, CCDC175, CCDC178, CCDC18, CCDC180, CCDC181, CCDC182, CCDC183,
CCDC184, CCDC186, CCDC187, CCDC190, CCDC194, CCDC200, CCDC24, CCDC25, CCDC27, CCDC28A, CCDC28A-AS1, CCDC28B, CCDC3, CCDC30, CCDC33, CCDC34, CCDC38, CCDC39-AS1, CCDC40, CCDC42, CCDC43, CCDC47, CCDC51, CCDC57, CCDC59,
CCDC6, CCDC61, CCDC62, CCDC66, CCDC68, CCDC69, CCDC7, CCDC71, CCDC71L, CCDC74B, CCDC77, CCDC78, CCDC80, CCDC81, CCDC82, CCDC83, CCDC85A, CCDC85C, CCDC86P2, CCDC87, CCDC88A, CCDC88B, CCDC88C, CCDC88C-DT, CCDC9,
CCDC90B, CCDC91, CCDC92, CCDC92B, CCDC93, CCDC97, CCDC9B, CCER1, CCHCR1, CCK, CCKAR, CCKBR, CCL1, CCL15, CCL16, CCL17, CCL18, CCL19, CCL22, CCL23, CCL28, CCL3, CCL3-AS1, CCL3L3, CCL4L2,
CCL5, CCM2, CCM2L, CCN3, CCN5, CCN6, CCNA1, CCNB1, CCNB1IP1, CCNB2, CCNB3P1, CCNC, CCND1, CCND2, CCND2-AS1, CCND3, CCNDBP1, CCNE1, CCNE2, CCNF, CCNG1, CCNG2, CCNH, CCNI, CCNJ,
CCNJL, CCNK, CCNL1, CCNL2, CCNO, CCNO-DT, CCNP, CCNT1, CCNT2, CCNY, CCNYL1, CCNYL2, CCNYL6, CCP110, CCPG1, CCR4, CCR5AS, CCR6, CCR7, CCR9, CCRL2, CCS, CCSAP, CCSER2, CCT2,
CCT3, CCT4, CCT5, CCT6A, CCT6B, CCT6P1, CCT6P2, CCT6P3, CCT7, CCT8, CCT8P1, CCZ1, CCZ1B, CCZ1P1, CD101-AS1, CD109, CD160, CD163, CD163L1, CD164, CD164L2, CD180, CD19, CD1E, CD200,
CD22, CD226, CD24, CD244, CD247, CD27, CD27-AS1, CD276, CD28, CD2AP, CD300A, CD300LD, CD300LG, CD33, CD36, CD37, CD3D, CD3G, CD4, CD40, CD44, CD46, CD47, CD55, CD58,
CD59, CD6, CD63, CD68, CD70, CD72, CD74, CD81, CD81-AS1, CD82, CD82-AS1, CD83P1, CD8A, CD9, CD99, CDA, CDADC1, CDAN1, CDC123, CDC14B, CDC16, CDC20, CDC20-DT, CDC20B, CDC20P1,
CDC23, CDC25B, CDC25C, CDC26, CDC27, CDC34, CDC37, CDC37L1-DT, CDC40, CDC42, CDC42BPA, CDC42BPB, CDC42BPG, CDC42EP1, CDC42EP2, CDC42EP3, CDC42EP4, CDC42SE1, CDC42SE2, CDC45, CDC50A, CDC5L, CDC6, CDC7, CDC73,
CDCA2, CDCA3, CDCA4, CDCA4P3, CDCA5, CDCA7, CDCA7L, CDCA7P1, CDCA7P2, CDCA8, CDH1, CDH10, CDH11, CDH13, CDH13-AS2, CDH15, CDH18, CDH18-AS1, CDH2, CDH22, CDH23, CDH23-AS1, CDH26, CDH3, CDH3-AS1,
CDH4-AS1, CDH4-AS2, CDH5, CDH6, CDH9, CDHR1, CDHR2, CDHR3, CDHR4, CDIP1, CDIPT, CDK1, CDK10, CDK11A, CDK11B, CDK12, CDK13, CDK14, CDK16, CDK17, CDK19, CDK2, CDK20, CDK2AP1, CDK3,
CDK4, CDK5, CDK5R1, CDK5RAP1, CDK5RAP2, CDK5RAP3, CDK7, CDK8, CDK8P1, CDK9, CDKL1, CDKL2, CDKL3, CDKL4, CDKL5, CDKN1A, CDKN1B, CDKN1C, CDKN2A, CDKN2AIP, CDKN2C, CDKN3, CDNF, CDO1, CDON,
CDONP1, CDPF1, CDR2, CDR2-DT, CDS1, CDSN, CDT1, CDV3, CDX2, CDYL, CDYL-AS1, CDYL2, CEACAM1, CEACAM16, CEACAM16-AS1, CEACAM19, CEACAM21, CEACAM3, CEACAM4, CEACAM5, CEACAM6, CEACAM7, CEACAM8, CEACAMP1, CEBPA,
CEBPB, CEBPB-AS1, CEBPE, CEBPG, CEBPZ, CEBPZOS, CECR2, CECR3, CELA3A, CELF1, CELF2, CELF2-AS1, CELF2-AS2, CELF3, CELF4, CELF5, CELF6, CELP, CELSR1, CELSR2, CELSR3, CEMIP, CEMIP2, CEMP1, CENATAC,
CENPA, CENPB, CENPC, CENPCP1, CENPE, CENPF, CENPH, CENPK, CENPL, CENPM, CENPO, CENPP, CENPQ, CENPS, CENPS-CORT, CENPT, CENPU, CENPW, CENPX, CEP112, CEP120, CEP128, CEP131, CEP135, CEP15,
CEP152, CEP162, CEP164, CEP164P1, CEP170, CEP170B, CEP19, CEP192, CEP192P1, CEP250, CEP290, CEP295, CEP295NL, CEP350, CEP41, CEP55, CEP57, CEP57L1, CEP63, CEP68, CEP70, CEP72, CEP76, CEP78, CEP83,
CEP83-DT, CEP85, CEP85L, CEP89, CEP95, CEPT1, CERCAM, CERK, CERKL, CERS2, CERS3, CERS4, CERS5, CERS6, CERT1, CES1, CES2, CES4A, CES5A, CETN1, CETN2, CETN3, CETN3-AS1, CETP, CFAP100,
CFAP100-DT, CFAP119, CFAP144, CFAP161, CFAP184, CFAP20, CFAP206, CFAP20DC, CFAP210, CFAP221, CFAP251, CFAP276, CFAP298, CFAP298-TCP10L, CFAP299, CFAP300, CFAP36, CFAP410, CFAP418, CFAP43, CFAP44, CFAP45, CFAP46, CFAP52, CFAP53,
CFAP54, CFAP57, CFAP58, CFAP58-DT, CFAP61, CFAP65, CFAP68, CFAP69, CFAP73, CFAP74, CFAP77, CFAP90, CFAP92, CFAP95, CFAP95-DT, CFAP96, CFAP97, CFAP99, CFB, CFHR5, CFL1, CFL1P1, CFL2, CFLAR, CFTR,
CGA, CGB2, CGB7, CGGBP1, CGN, CGNL1, CGREF1, CGRRF1, CH25H, CHAC1, CHAF1A, CHAF1B, CHAT, CHCHD1, CHCHD10, CHCHD2, CHCHD2P5, CHCHD3, CHCHD4, CHCHD5, CHCHD6, CHCHD7, CHD1, CHD1L, CHD2,
CHD3, CHD5, CHD6, CHD7, CHD8, CHD9, CHDH, CHEK1, CHEK2, CHEK2P2, CHERP, CHFR, CHGA, CHGB, CHIC1, CHIC2, CHID1, CHIT1, CHKA, CHKB, CHKB-CPT1B, CHLSN, CHML, CHMP1A, CHMP1B,
CHMP1B2P, CHMP2A, CHMP2B, CHMP3, CHMP4B, CHMP4C, CHMP5, CHMP7, CHN1, CHN2, CHODL, CHORDC1, CHP1, CHPF, CHPT1, CHRAC1, CHRD, CHRDL2, CHRM1-AS1, CHRM3, CHRM3-AS1, CHRNA1, CHRNA10, CHRNA2, CHRNA3,
CHRNA4, CHRNA5, CHRNA6, CHRNA7, CHRNA9, CHRNB1, CHRNB2, CHRNB4, CHRNG, CHROMR, CHST10, CHST11, CHST12, CHST14, CHST15, CHST2, CHST4, CHST6, CHST8, CHST9, CHSY1, CHSY3, CHTF8, CHTOP, CHUK,
CHURC1, CHURC1-FNTB, CIAO1, CIAO2A, CIAO2B, CIART, CIB3, CIB4, CIBAR1, CIBAR1-DT, CIC, CIDEA, CIDEB, CIDEC, CIDECP1, CIITA, CILK1, CILP, CIMAP1D, CIMIP1, CIMIP2B, CIMIP2C, CIMIP5, CIMIP6, CINP,
CIP2A, CIPC, CIRBP, CIRSR, CISD1, CISD2, CISTR, CIT, CITED1, CITED2, CIZ1, CKAP2, CKAP2-DT, CKAP2L, CKAP4, CKAP5, CKB, CKLF, CKLF-CMTM1, CKMT2, CKMT2-AS1, CKS2, CLASP1, CLASP2, CLASRP,
CLBA1, CLC, CLCA3P, CLCC1, CLCN1, CLCN2, CLCN3, CLCN5, CLCN6, CLCN7, CLCNKA, CLDN11, CLDN12, CLDN14, CLDN14-AS1, CLDN16, CLDN18, CLDN23, CLDN25, CLDN3, CLDN4, CLDN5, CLDN6, CLDN7, CLDND1,
CLEC10A, CLEC16A, CLEC17A, CLEC18B, CLEC19A, CLEC1A, CLEC20A, CLEC2D, CLEC2L, CLEC3A, CLEC4C, CLEC4D, CLEC4F, CLEC4G, CLEC4M, CLEC4OP, CLEC9A, CLHC1, CLIC1, CLIC4, CLIC5, CLIC6, CLIP1, CLIP2, CLIP3,
CLIP4, CLK1, CLK2, CLK3, CLK4, CLMB, CLMN, CLN3, CLN5, CLN6, CLN8, CLN8-AS1, CLNS1A, CLOCK, CLP1, CLPB, CLPP, CLPS, CLPSL1, CLPTM1, CLPTM1L, CLPX, CLRN1, CLRN2, CLSPN,
CLSTN1, CLSTN2, CLSTN3, CLTA, CLTB, CLTC, CLTCL1, CLU, CLUH, CLUHP3, CLUHP5, CLUL1, CLVS1, CLVS2, CLYBL, CMAS, CMBL, CMC1, CMIP, CMKLR1, CMPK1P2, CMPK2, CMTM1, CMTM2, CMTM3,
CMTM4, CMTM7, CMTM8, CMTR2, CMYA5, CNBD2, CNDP1, CNDP2, CNEP1R1, CNGA1, CNGA4, CNGB1, CNIH1, CNIH2, CNIH3, CNIH4, CNKSR1, CNKSR3, CNN3, CNNM1, CNNM2, CNNM3, CNNM4, CNOT1, CNOT10,
CNOT11, CNOT12, CNOT2, CNOT3, CNOT4, CNOT6, CNOT6L, CNOT7, CNOT8, CNOT9, CNP, CNPPD1, CNPY4, CNR1, CNRIP1, CNST, CNTD1, CNTFR, CNTN1, CNTN2, CNTN5, CNTNAP2, CNTNAP3, CNTNAP3B, CNTNAP4,
CNTNAP5, CNTNAP5-DT, CNTRL, CNTROB, COA1, COA3, COA4, COA5, COA6, COA6-AS1, COA7, COA8, COASY, COBL, COBLL1, COCH, COG1, COG2, COG4, COG5, COG6, COIL, COL12A1, COL13A1, COL14A1,
COL16A1, COL17A1, COL18A1, COL19A1, COL1A1, COL1A2, COL21A1, COL22A1, COL23A1, COL24A1, COL25A1, COL25A1-DT, COL26A1, COL27A1, COL2A1, COL4A1, COL4A2, COL4A4, COL6A1, COL6A2, COL6A4P1, COL8A1, COL8A2, COL9A1, COL9A2,
COLCA1, COLEC11, COLEC12, COLGALT1, COLGALT2, COLQ, COMMD1, COMMD10, COMMD2, COMMD3, COMMD3-BMI1, COMMD4, COMMD5, COMMD6, COMMD6P1, COMMD7, COMMD8, COMMD9, COMP, COMT, COP1, COP1P1, COPA, COPB1, COPB2,
COPE, COPG1, COPG2, COPRS, COPS2, COPS5, COPS5P2, COPS6, COPS7A, COPS7B, COPS8, COPZ1, COPZ2, COQ10A, COQ10B, COQ2, COQ3, COQ4, COQ5, COQ6, COQ8B, COQ9, CORIN, CORIN-AS1, CORO1A,
CORO1B, CORO1C, CORO2A, CORO2B, CORO6, CORO7, CORO7-PAM16, CORT, COTL1, COX10, COX10-DT, COX11, COX14, COX15, COX16, COX17, COX18, COX19, COX20, COX4I1, COX5A, COX5B, COX5BP8, COX6A1, COX6A1P4,
COX6A2, COX6B1, COX6B1P6, COX6B2, COX6C, COX6CP15, COX6CP18, COX7A2, COX7A2L, COX7C, COX7CP4, COX8C, COX8CP1, COXFA4, COXFA4L3, CPA1, CPA3, CPA5, CPA6, CPAMD8, CPAP, CPB1, CPB2-AS1, CPD, CPEB1,
CPEB3, CPEB4, CPED1, CPLANE1, CPLX1, CPLX2, CPM, CPN1, CPN2, CPNE1, CPNE2, CPNE3, CPNE4, CPNE5, CPNE7, CPNE8, CPOX, CPPED1, CPQ, CPSF3, CPSF4, CPSF4L, CPSF6, CPSF7, CPT1A,
CPT1C, CPTP, CPVL, CPVL-AS2, CR1, CR1L, CR848007.1, CR936218.2, CRABP1, CRACD, CRACDL, CRACR2A, CRADD, CRADD-AS1, CRAMP1, CRAT, CRB2, CRB3, CRBN, CRCP, CREB1, CREB3, CREB3L2, CREB3L2-AS1, CREB3L3,
CREB3L4, CREB5, CREBBP, CREBL2, CREBRF, CREBZF, CREG1, CREG2, CRELD1, CRELD2, CREM, CRHBP, CRHR1, CRHR2, CRIM1, CRIM1-DT, CRIP2, CRIP3, CRIPT, CRIPTO, CRISP2, CRISPLD1, CRISPLD2, CRKL, CRLF1,
CRLF3, CRLS1, CRMP1, CRNKL1, CROCC, CROCCP2, CROCCP3, CROT, CRPPA, CRTAC1, CRTC2, CRTC3, CRTC3-AS1, CRY1, CRY2, CRYAB, CRYBA1, CRYBB1, CRYBB2, CRYBB2P1, CRYBB3, CRYBG1, CRYBG2, CRYBG3, CRYGEP,
CRYGGP, CRYM, CRYZ, CRYZL1, CRYZL2P, CRYZL2P-SEC16B, CS, CSAD, CSAG1, CSDC2, CSE1L, CSE1L-DT, CSF1, CSF1R, CSF2RA, CSF2RB, CSF3R, CSGALNACT1, CSGALNACT2-DT, CSH2, CSHL1, CSK, CSKMT, CSMD1, CSMD2,
CSMD3, CSNK1A1, CSNK1A1P1, CSNK1D, CSNK1E, CSNK1G1, CSNK1G2, CSNK1G3, CSNK2A2, CSNK2B, CSPG4, CSPG5, CSPP1, CSRNP2, CSRP1, CSRP1-AS1, CSRP2, CST12P, CST13P, CST8, CSTF1, CSTF2T, CSTF3, CSTF3-DT, CSTPP1,
CT62, CT66, CT70, CT75, CTAGE1, CTAGE10P, CTAGE11P, CTAGE12P, CTAGE13P, CTAGE14P, CTAGE16P, CTAGE3P, CTAGE7P, CTBP1, CTBP1-DT, CTBP2, CTBP2P7, CTBS, CTC1, CTCF, CTCFL, CTDNEP1, CTDP1, CTDSP1, CTDSP2,
CTDSPL, CTDSPL2, CTF1, CTF2P, CTH, CTHRC1, CTIF, CTNNA1, CTNNA1-AS1, CTNNA2, CTNNB1, CTNNBIP1, CTNNBL1, CTNND1, CTNND2, CTNS, CTPS1, CTR9, CTRC, CTSA, CTSB, CTSC, CTSD, CTSE, CTSF,
CTSH, CTSL, CTSS, CTSV, CTSZ, CTTN, CTTNBP2, CTTNBP2NL, CTU2, CTXN2, CTXND1, CTXND2, CU104787.1, CUEDC1, CUL1, CUL2, CUL3, CUL5, CUL7, CUL9, CUTA, CUTC, CUX1, CUX2, CWC27,
CWF19L1, CXADR, CXADRP3, CXCL1, CXCL11, CXCL16, CXCL2, CXCL3, CXCL5, CXCL6, CXCR6, CXXC1, CXXC1P1, CXXC4, CXXC5, CYB561, CYB561A3, CYB561D1, CYB5A, CYB5B, CYB5D1, CYB5D2, CYB5R1, CYB5R3, CYB5R4,
CYB5R5, CYBA, CYBC1, CYBRD1, CYC1, CYCS, CYCSP53, CYFIP1, CYFIP2, CYLD, CYLD-AS1, CYLD-AS2, CYP11A1, CYP11B1, CYP19A1, CYP1A1, CYP1B1, CYP1B1-AS1, CYP1D1P, CYP21A2, CYP24A1, CYP26A1, CYP26B1, CYP26C1, CYP27A1,
CYP27B1, CYP27C1, CYP2A13, CYP2A7, CYP2A7P1, CYP2AB1P, CYP2B6, CYP2B7P, CYP2C23P, CYP2D6, CYP2D8P, CYP2E1, CYP2F1, CYP2G1P, CYP2J2, CYP2R1, CYP2S1, CYP2U1, CYP2U1-AS1, CYP39A1, CYP3A43, CYP3A52P, CYP46A1, CYP4A11, CYP4A22,
CYP4B1, CYP4F11, CYP4F12, CYP4F2, CYP4F22, CYP4F26P, CYP4F29P, CYP4F3, CYP4F33P, CYP4F36P, CYP4F8, CYP51A1, CYP51A1-AS1, CYP7B1, CYREN, CYRIB, CYS1, CYTH1, CYTH2, CYTH3, CYTH4, CYTL1, CYTOR, CYYR1, CYYR1-AS1,
CZIB, CZIB-DT, D2HGDH, DAAM1, DAAM2, DAAM2-AS1, DAB1, DAB2, DAB2IP, DACH1, DACT1, DAD1, DAG1, DAGLB, DALRD3, DANCR, DAO, DAP, DAP-DT, DAP3, DAPK1, DAPK2, DAPK3, DAPL1, DARS1,
DARS1-AS1, DARS2, DAW1, DAXX, DAZAP1, DAZAP2, DBF4, DBF4B, DBI, DBIL5P2, DBN1, DBNDD1, DBNDD2, DBNL, DBP, DBR1, DBT, DBX1, DCAF10, DCAF11, DCAF12, DCAF13, DCAF15, DCAF16, DCAF17,
DCAF4, DCAF4L2, DCAF6, DCAF7, DCAF8, DCAF8L1, DCAKD, DCBLD1, DCBLD2, DCC, DCD, DCDC1, DCDC2, DCDC2C, DCLK1, DCLRE1A, DCLRE1B, DCLRE1C, DCP1B, DCP2, DCST2, DCSTAMP, DCTD, DCTN1, DCTN1-AS1,
DCTN2, DCTN3, DCTN4, DCTN5, DCTN6, DCTN6-DT, DCTPP1, DCUN1D1, DCUN1D2, DCUN1D3, DCUN1D4, DCUN1D5, DCXR, DCXR-DT, DDB1, DDB2, DDC, DDC-AS1, DDERMMAL, DDHD1, DDHD1-DT, DDHD2, DDI1, DDIAS, DDIT3,
DDIT4L-AS1, DDN, DDO, DDR1, DDTP1, DDX1, DDX10, DDX10P2, DDX11, DDX11-AS1, DDX11L17, DDX17, DDX18, DDX18P3, DDX19A, DDX19A-DT, DDX19B, DDX20, DDX21, DDX23, DDX24, DDX25, DDX27, DDX28, DDX31,
DDX39A, DDX39B, DDX39B-AS1, DDX3X, DDX4, DDX41, DDX42, DDX43, DDX43P3, DDX46, DDX47, DDX49, DDX5, DDX50, DDX52, DDX54, DDX55, DDX56, DDX59, DDX6, DDX60L, DEAF1, DECR1, DECR2, DEDD,
DEDD2, DEF8, DEFA11P, DEFA5, DEFA7P, DEFA8P, DEFA9P, DEFB1, DEFB109F, DEFB124, DEFB129, DEFB130C, DEFB130D, DEFB131B, DEGS1, DEGS2, DEK, DELE1, DEMA1, DENND10, DENND11, DENND1A, DENND1B, DENND1C, DENND2A,
DENND2B, DENND2C, DENND2D, DENND3, DENND3-AS1, DENND4A, DENND4B, DENND4C, DENND5A, DENND5B, DENND5B-AS1, DENND6A, DENND6A-DT, DENR, DEPDC1, DEPDC1B, DEPDC4, DEPDC5, DEPDC7, DEPP1, DEPTOR, DERA, DERL1, DERL2, DERL3,
DESI1, DESI2, DET1, DEUP1, DFFA, DGAT1, DGAT2, DGCR11, DGCR2, DGCR6L, DGCR8, DGKA, DGKB, DGKD, DGKE, DGKG, DGKH, DGKI, DGKQ, DGKZ, DGLUCY, DGUOK, DGUOK-AS1, DHCR7, DHCR7-DT,
DHDDS, DHDH, DHFR, DHFR2, DHH-AS1, DHODH, DHPS, DHRS1, DHRS11, DHRS12, DHRS13, DHRS2, DHRS3, DHRS4, DHRS4-AS1, DHRS4L1, DHRS4L2, DHRS7, DHRS7B, DHRS7C, DHRS9, DHTKD1, DHX15, DHX16, DHX29,
DHX30, DHX32, DHX33, DHX35, DHX36, DHX37, DHX38, DHX40, DHX57, DHX58, DHX9, DIABLO, DIAPH1, DIAPH1-AS1, DIAPH2, DIAPH3, DICER1, DICER1-AS1, DIDO1, DIO1, DIO2, DIO2-AS1, DIO3OS, DIP2A, DIP2B,
DIP2C, DIPK1A, DIPK1B, DIPK1C, DIPK2A, DIRAS1, DIRAS2, DIRAS3, DIRC3, DIS3, DIS3L, DIS3L-AS1, DIS3L2, DISC1, DIXDC1, DKC1, DKFZP434A062, DKK3, DKKL1, DLAT, DLC1, DLD, DLEC1, DLEU2, DLG1,
DLG1-AS1, DLG2, DLG3, DLG4, DLG5, DLGAP1, DLGAP1-AS4, DLGAP2, DLGAP3, DLGAP4, DLGAP4-AS1, DLGAP5, DLL1, DLL3, DLL4, DLST, DLX1, DLX3, DLX4, DLX6, DMAC2, DMAC2L, DMAP1, DMBT1L1, DMBX1,
DMC1, DMGDH, DMKN, DMPK, DMRT2, DMRTA2, DMTF1, DMTF1-AS1, DMTN, DMWD, DMXL1, DMXL2, DNA2, DNAAF1, DNAAF10, DNAAF11, DNAAF19, DNAAF2, DNAAF4, DNAAF4-CCPG1, DNAAF5, DNAAF6, DNAAF9, DNAH1, DNAH10,
DNAH11, DNAH14, DNAH17, DNAH2, DNAH3, DNAH5, DNAH6, DNAH7, DNAH8, DNAH9, DNAI1, DNAI2, DNAI3, DNAI4, DNAI7, DNAJA2, DNAJA2-DT, DNAJA3, DNAJA4, DNAJA4-DT, DNAJB1, DNAJB11, DNAJB12, DNAJB13, DNAJB1P2,
DNAJB2, DNAJB3, DNAJB4, DNAJB5, DNAJB5-DT, DNAJB6, DNAJB6P1, DNAJB6P4, DNAJB6P8, DNAJB9, DNAJC10, DNAJC11, DNAJC12, DNAJC13, DNAJC14, DNAJC18, DNAJC19, DNAJC19P2, DNAJC19P4, DNAJC2, DNAJC21, DNAJC22, DNAJC24, DNAJC25, DNAJC25-GNG10,
DNAJC27-AS1, DNAJC28, DNAJC3, DNAJC3-DT, DNAJC30, DNAJC5, DNAJC5B, DNAJC5G, DNAJC6, DNAJC7, DNAJC9, DNAJC9-AS1, DNAL1, DNASE1, DNASE1L3, DNASE2, DNHD1, DNLZ, DNM1, DNM1L, DNM1P47, DNM1P49, DNM2, DNM3, DNMBP,
DNMBP-AS1, DNMT1, DNMT3A, DNMT3B, DNPEP, DNPH1, DNTT, DNTTIP1, DNTTIP2, DOC2A, DOC2B, DOCK1, DOCK11P1, DOCK2, DOCK3, DOCK4, DOCK5, DOCK6, DOCK7, DOCK7-DT, DOCK8, DOCK9, DOHH, DOK1, DOK2,
DOK3, DOK5, DOK6, DONSON, DOP1A, DOP1B, DORIP1, DPAGT1, DPCD, DPEP1, DPEP2, DPF1, DPF2, DPF3, DPH1, DPH2, DPH3, DPH5, DPH5-DT, DPH6, DPH6-DT, DPM1, DPM3, DPP3, DPP4,
DPP6, DPP7, DPP8, DPP9, DPPA5, DPRXP2, DPRXP3, DPY19L1, DPY19L2, DPY19L2P1, DPY19L2P2, DPY19L2P3, DPY19L2P4, DPY19L4, DPY19L4P2, DPY30, DPYD, DPYS, DPYSL2, DPYSL3, DPYSL4, DPYSL5, DR1, DRAM1, DRAM2,
DRAP1, DRC10, DRC11, DRC11L, DRC2, DRC3, DRC4, DRC5, DRC7, DRC8, DRC9, DRD1, DRD2, DRG1, DRGX, DRICH1, DROSHA, DSC2, DSCAM, DSCC1, DSCR10, DSCR4, DSCR8, DSCR9, DSE,
DSG1, DSG1-AS1, DSG2, DSG2-AS1, DSN1, DSP, DSP-AS1, DST, DSTNP2, DSTNP3, DSTYK, DTD1, DTD2, DTL, DTNA, DTNB, DTNBP1, DTWD1, DTWD1P1, DTWD2, DTX1, DTX2, DTX3, DTX3L, DTX4,
DTYMK, DUBR, DUOX1, DUOX2, DUOXA1, DUS1L, DUS2, DUS3L, DUS4L, DUSP1, DUSP10, DUSP11, DUSP13B, DUSP14, DUSP15, DUSP16, DUSP18, DUSP2, DUSP22, DUSP23, DUSP29, DUSP3, DUSP4, DUSP5, DUSP6,
DUSP7, DUSP8, DUSP9, DUT, DUT-AS1, DUTP3, DUTP6, DUTP7, DUX4L26, DUX4L34, DVL1, DVL2, DVL3, DXO, DYDC1, DYM, DYNC1H1, DYNC1I1, DYNC1I2, DYNC1LI1, DYNC1LI2, DYNC1LI2-DT, DYNC2H1, DYNC2I1, DYNC2I2,
DYNC2LI1, DYNLL1, DYNLL2, DYNLL2-DT, DYNLRB2, DYNLT2, DYNLT2B, DYNLT4, DYRK1A, DYRK1B, DYRK3, DYRK3-AS1, DYRK4, DYSF, DZANK1, DZIP1, DZIP1L, DZIP3, E2F2, E2F4, E2F5, E2F6, E2F7, E2F8, E4F1,
EAF1, EAF2, EAPP, EARS2, EBAG9, EBAG9P1, EBF1, EBF2, EBF3, EBF4, EBI3, EBLN3P, EBNA1BP2, EBPL, ECD, ECE1, ECE2, ECHDC1, ECHDC2, ECHDC3, ECI2, ECI2-DT, ECM1, ECPAS, ECRG4,
ECSCR, ECSIT, ECT2, EDAR, EDARADD, EDC3, EDC4, EDDM13, EDDM3A, EDDM3B, EDEM1, EDEM3, EDF1, EDIL3, EDIL3-DT, EDN1, EDN3, EDNRB, EDRF1, EDRF1-DT, EEA1, EED, EEF1A1, EEF1A1P16, EEF1A1P20,
EEF1A1P23, EEF1A2, EEF1AKMT2, EEF1AKMT3, EEF1B2, EEF1B2P2, EEF1D, EEF1E1, EEF1G, EEF2, EEF2K, EEF2KMT, EEFSEC, EEIG1, EEIG2, EEPD1, EFCAB10, EFCAB10-AS1, EFCAB11, EFCAB12, EFCAB13, EFCAB14-AS1, EFCAB6, EFCAB6-DT, EFCAB7,
EFEMP1, EFEMP2, EFHB, EFHC1, EFHD1, EFHD2, EFL1, EFNA1, EFNA2, EFNA4, EFNA4-EFNA3, EFNA5, EFNB2, EFR3A, EFR3B, EFS, EFTUD2, EGFL8, EGFLAM, EGFLAM-AS4, EGFLAM-AS5, EGFR, EGLN1, EGLN2, EGLN3,
EGR1, EGR2, EGR3, EHBP1, EHBP1-AS1, EHBP1L1, EHD1, EHD2, EHHADH, EHMT1, EHMT2, EI24, EI24P1, EI24P6, EID1, EID2B, EIF1, EIF1AD, EIF1AXP2, EIF1B, EIF2AK1, EIF2AK2, EIF2AK3, EIF2AK3-DT, EIF2AK4,
EIF2AP1, EIF2AP3, EIF2AP4, EIF2B1, EIF2B2, EIF2B3, EIF2B4, EIF2B5, EIF2D, EIF2S1, EIF2S3B, EIF3B, EIF3D, EIF3E, EIF3EP4, EIF3F, EIF3FP3, EIF3G, EIF3H, EIF3I, EIF3IP2, EIF3J, EIF3J-DT, EIF3K, EIF3L,
EIF3M, EIF4A1, EIF4A1P12, EIF4A2, EIF4A3, EIF4B, EIF4BP3, EIF4E, EIF4E1B, EIF4E2, EIF4E3, EIF4EBP2, EIF4EBP3, EIF4ENIF1, EIF4G1, EIF4G2, EIF4G3, EIF4H, EIF5, EIF5A2, EIF5B, EIF6, EIPR1, ELAC2, ELANE,
ELAPOR1, ELAPOR2, ELAVL1, ELAVL2, ELAVL4, ELF1, ELF2, ELF3, ELF4, ELF5, ELFN2, ELK1, ELK3, ELK4, ELL, ELL2, ELL3, ELMO1, ELMO2, ELMO3, ELMOD1, ELMOD2, ELMOD3, ELN, ELOA,
ELOA-AS1, ELOA3D, ELOBP2, ELOC, ELOCP18, ELOCP24, ELOF1, ELOVL1, ELOVL2, ELOVL2-AS1, ELOVL3, ELOVL5, ELP1, ELP2, ELP3, ELP4, ELP5, EMB, EMBP1, EMC1, EMC1-AS1, EMC10, EMC2, EMC3, EMC4,
EMC6, EMC7, EMC8, EMC9, EMD, EME1, EME2, EMG1, EMG1-1, EMID1, EMILIN2, EMILIN3, EML1, EML2, EML3, EML4, EML5, EML6, EMP1, EMP2, EMP3, EMSY, EMSY-DT, EMX1, EMX2,
EMX2OS, ENAH, ENAHP1, ENDOD1, ENDOU, ENDOV, ENG, ENGASE, ENHO, ENKUR, ENO1, ENO1-AS1, ENO2, ENO3, ENO4, ENOPH1, ENOSF1, ENOX1, ENPEP, ENPP1, ENPP2, ENPP4, ENPP5, ENPP7P10, ENPP7P2,
ENPP7P4, ENPP7P7, ENSA, ENSG00000004866, ENSG00000100101, ENSG00000103200, ENSG00000103472, ENSG00000103832, ENSG00000105793, ENSG00000105889, ENSG00000105988, ENSG00000106540, ENSG00000108516, ENSG00000108958, ENSG00000111671, ENSG00000111780, ENSG00000111850, ENSG00000115239, ENSG00000116957, ENSG00000119812, ENSG00000120341, ENSG00000120709, ENSG00000122043, ENSG00000122872, ENSG00000123009
